Organism: Homo sapiens
Source: Enrichr library BioPlex 2017
Set type: proteins that physically interact with the named protein or belong to its complex
Resource: http://bioplex.hms.harvard.edu/

Genes (13):
- COMMD1 (copper metabolism domain containing 1)
- COMMD4 (COMM domain containing 4)
- COMMD6 (COMM domain containing 6)
- COMMD8 (COMM domain containing 8)
- E2F6 (E2F transcription factor 6)
- GGA1 (golgi associated, gamma adaptin ear containing, ARF binding protein 1)
- GMNN (geminin DNA replication inhibitor)
- HDAC1 (histone deacetylase 1)
- L3MBTL2 (L3MBTL histone methyl-lysine binding protein 2)
- MIER2 (MIER family member 2)
- PCGF6 (polycomb group ring finger 6)
- RYBP (RING1 and YY1 binding protein)
- YAF2 (YY1 associated factor 2)

Gene list: TFDP1
